Organism: Homo sapiens
Source: miEAA, NPInter mature

microRNAs (1):
hsa-miR-106a-3p

microRNA set: RP11-16M8.2
